L-fucose mutarotase activity
Mus musculus, Gene Ontology annotations

Catalysis of the reaction: alpha-L-fucose = beta-L-fucose.

Identifier: GO:0036373
Parent terms: is a racemase and epimerase activity, acting on carbohydrates and derivatives
Aspect: molecular function
Evidence codes: EXP inferred from experiment; IDA direct assay; IEA electronic annotation; ISO sequence orthology

Genes annotated directly (1):
- Fuom (fucose mutarotase): enables, EXP PMID:17602138; IDA PMID:19524593; IEA; ISO
